Gene list: Corneal Scar
Species: Homo sapiens
Database: Enrichr library DisGeNET
Set type: genes associated with a disease
Resource: https://www.disgenet.org

Genes (11):
- ALDH3A1 (aldehyde dehydrogenase 3 family member A1)
- COL7A1 (collagen type VII alpha 1 chain)
- DST (dystonin)
- GJB2 (gap junction protein beta 2)
- NTRK1 (neurotrophic receptor tyrosine kinase 1)
- POLA1 (DNA polymerase alpha 1, catalytic subunit)
- PRDM12 (PR/SET domain 12)
- PRDM5 (PR/SET domain 5)
- TGFBI (transforming growth factor beta induced)
- UROS (uroporphyrinogen III synthase)
- ZNF469 (zinc finger protein 469)
